# PABPC1

Organism: Homo sapiens
Source: Harmonizome dataset Pathway Commons Protein-Protein Interactions
Set type: interacting protein
Association: protein-protein associations from low-throughput or high-throughput protein-protein interaction data
Measurement: association by data aggregation

poly(A) binding protein, cytoplasmic 1. This gene encodes a poly(A) binding protein. The protein shuttles between the nucleus and cytoplasm and binds to the 3' poly(A) tail of eukaryotic messenger RNAs via RNA-recognition motifs. The binding of this protein to poly(A) promotes ribosome recruitment and translation initiation; it is also required for poly(A) shortening which is the first step in mRNA decay. The gene is part of a small gene family including three protein-coding genes and several pseudogenes.[provided by RefSeq, Aug 2010] (NCBI Entrez Gene Database, 26986)

Genes (2632):
GABARAP, FSCN1, RNMT, EXOSC10, PICALM, PIK3CA, ELMO2, AIMP2, CCDC47, GOLGA7, MAP1LC3A, ATP2A2, UBE2NL, PRKAB2, CHEK1, SEC24C, DHX8, HSD17B12, RAD17, TUBA4A, MEX3B, POLDIP2, SPECC1L, TJP2, CLTCL1,
TRPV4, DDX17, AAK1, SRRM1, CLPP, MYO1E, CALM1, AARS1, GYG1, POLD1, PPA1, HBZ, YLPM1, LCP1, NQO2, FDFT1, PGM2, ZNF512B, SERPINB8, SKA3, RNPEP, POFUT1, GLA, TTLL12, SCIN,
TDRD5, RBM12, ALMS1, ZCCHC3, WEE1, CDC27, ANKRD17, PRDX3, P4HA2, RBMX, NIF3L1, GSPT2, ZNF638, ZRANB2, NCAPD2, HADHB, APLF, CPSF1, DDX55, IMMT, PPP2R2A, TMED10, RPL34, RAD21, FOXK1,
SSRP1, HBE1, AKAP8, LRRC1, MET, EWSR1, ANP32B, ITCH, SUPT16H, NCSTN, CSE1L, PCBP3, HAX1, SH3BP1, RPL38, SPTBN1, ZC3H4, EEF1A1P5, GATAD2B, MOB1A, SFPQ, PFN2, NIBAN2, PCBP1, ETFA,
NCBP2, ASS1, NOP53, HTRA1, CAVIN3, PSMB3, IMP3, KRTCAP2, KCNAB1, CUL2, ALG1, RPL7A, KCNH2, PLRG1, ACAD9, LRRC47, ILF3, MAP1S, PPP2R1A, PPP1R3A, KLHL12, DPM1, ABAT, RCC2, PARVA,
PECR, RIOK1, AP2M1, RPLP2, VAMP3, EIF3B, PIK3CB, SF3B3, SNRPD3, LEMD3, RPS15, NEDD8, XRCC4, HDAC6, UGDH, PRSS1, S100A8, RPS7, KYNU, CSTB, NEK1, ITSN2, AHNAK, GMPS, TUBB4A,
ATP6V1A, NCKAP1L, ACTN1, NUDT21, EPS15L1, MLH1, SUMO1, EZR, STAT1, YWHAQ, LETM1, MRPS31, ZC3H14, RPL15, ANXA2, CUL1, MAPT, SAFB, GDI2, ABHD10, MAD2L1, CEPT1, EXOC4, CCT8, CHMP4B,
UBE2Q1, KIF20B, TECR, TPM2, ILKAP, SF3B5, HNRNPM, DDX39B, RPS18, CDK1, NR2F2, IKBKG, OBSL1, CDK7, SYNCRIP, GLB1, ITGB4, POLR1F, RPS27L, MMS19, UPF3B, TTK, MPP2, IGHG2, WBP2,
PRPF6, PURA, PCBD1, PRPF31, NUP155, SUGT1, PKP3, RPL3, MAP7, TAF15, WDR62, GOLGA2, VIM, BAX, ERLIN2, TRMT6, MRPL1, KTI12, CNP, ZWILCH, PUS7L, RBM15B, NARS1, DCPH1, COPB1,
KIF2A, LRPPRC, PAIP2B, RBM12B, BAG6, PIN1, CD81, INA, ZMPSTE24, MBL2, RBM14, RPS10, GSK3B, OGDH, SPTLC1, DHX16, MRPL13, GEMIN2, ATP5PF, SNRPA, UBB, DDX41, APOB, RAD18, KRT75,
ACSM3, RAB33B, HACD3, TRAF6, ZNF33A, RANBP6, NSMAF, FAF2, H2BC18, ATP5F1C, RPL36A, RPS17, S100A6, PTCD3, MAP1B, EIF4A1, MORF4L2, LETM2, EIF4A3, CHD3, PSMB5, ALAD, UBE2M, KLB, IQCB1,
MAPK14, SYNE1, PTGES3, LPCAT2, GSN, CTNNA1, STAT2, TRA2B, H1-10, SPECC1, KPNA2, H3C2, NUP37, IL7R, DST, MCM6, SRP19, EP400, RARS1, RUVBL1, TYMS, TUBA3E, NOP58, COX4I1, BMP2K,
AP2B1, KRT81, PFDN2, ALKBH7, GOT1, EIF3F, TUBB4B, RPL29, CMSS1, PAIP1, DCAF7, S100A9, OTULINL, UNC80, ZNF510, DDX23, MRPL12, MRPS26, TBC1D15, DYNC2H1, MCCC1, GMPPA, LGALS3BP, TUBA3C, SCO2,
THOC6, GOLGB1, LSM14A, TMOD3, GTF3C1, ATP9A, PPA2, DDX28, INTS1, ASCC3, MRPS28, H1-2, MARCKS, USP39, FIS1, ORC3, NUSAP1, MBNL1, BCAS2, RPS3A, CELF2, AZI2, USP34, FBXL13, ASAH1,
EIF3L, RPL13, FAM91A1, KIFBP, MYO6, GNAI3, PTBP3, MSI2, PPP2R5C, APOE, CANX, MCF2L, KRT16, GUCY2F, RPL30, ITGA5, FUBP1, CPSF4, ALDH1L2, IPO5, SNRPN, COL17A1, SUCLA2, EXOC1, LMAN1,
NAA38, KRT15, SYCP3, CPSF3, H2BC5, DSC2, HSPA6, NUP205, SMARCAD1, LUC7L3, EIF2S3, MLEC, SMARCA5, FAF1, CEP350, SMC4, MARK1, CTCF, CNOT10, LMNB1, CUL7, AFG2A, MCM2, RBM17, RAP2B,
PLOD3, TAOK1, DDX3Y, CSK, RANBP2, MAPK8, CUL9, RAB6A, H3-4, PRKACA, RBBP4, ARF1, ATP2B3, PRDX2, NAT10, TF, MEMO1, ATP6V1G2, MICU1, CCT6A, UQCRC2, THOC2, NSUN5, CHCHD2, NDUFS7,
MDM2, GTF2B, ARL2, SCAF11, DPF2, GNAO1, SERPINB2, RNASEH1, PRRC2A, FERMT1, KRT2, RBBP7, NCOA7, MCM3, PPP1R9B, SLC25A1, PRPF40A, PRKACB, TGM1, MARK3, NUP153, ELAVL1, CDIPT, MDH2, ADAR,
MRPL19, ANAPC1, BCAP31, RANBP9, TSR1, EXOSC2, PCK2, CPNE3, AP2S1, RPS21, PRKCD, PSMA4, INTS12, KRT14, CELF1, H2AC13, AGO2, HSP90B1, DDX56, TARS2, MYOCD, ASPH, COPS5, CD2AP, EHD1,
EEF1D, ATP6V1H, CLP1, EHD4, LARP1B, SERPINB12, GPC6, PRXL2A, TAF9, SUPV3L1, SURF4, TTC1, MYBBP1A, TUBB8, GNB4, HNRNPCL1, IK, IFIT1B, GSTP1, MAPK13, DDX3X, GNA14, QKI, GYS1, PCBP2,
IPO9, KRT82, RASAL3, TNK1, IGF2BP3, PGRMC1, CLGN, MRPL3, SMC3, ARHGAP21, TPM1, MAP3K11, ATP5PO, ANKFY1, ARSB, ZNHIT3, FLNB, ALDH1B1, MTDH, RRM1, HEXIM1, COA6, WRAP53, CNOT8, CMBL,
CDK13, HEBP1, ATP5PB, NEXN, RAB1B, CAPZA2, HDAC1, ARRB1, CNN3, NPM1, SPR, ANKHD1, STAU1, NSUN2, RPS16, TSLIG3A, PAWR, SNRPA1, RECQL4, RPS5, PTMA, UTRN, HSPA9, PACS1, LAMA5,
S100A7, ACLY, ACO2, SYNGR1, UBR4, PRDX1, EIF4B, SUMF2, CCM2L, EIF4G1, CNOT9, FTO, UBE2N, CSNK2A1, HNRNPA3, ARG1, TRMT61B, ALDH2, DYNC1LI1, PSMA5, MED1, PRP4K, FN1, IGBP1, PNN,
RPS6KB2, MRPL53, USP15, RAB11A, GCN1, TIMM10, NAP1L1, TM9SF2, TOPAZ1, RBM7, BABAM2, PSMD6, UTP18, RPL14, RAD23A, MAP3K1, GLYR1, CDC42, TOMM22, LUC7L, MAPK1, RFC4, SNRPD1, ACTB, SSR3,
ASNS, PCYOX1, GTF3C2, SKP1, TTBK2, TOP1, TIMM13, PARP4, RPS9, DNM1, KRI1, AP3D1, NUDT16L1, CALR, PHF3, SPTAN1, ERO1A, VPS33B, WDFY3, TNRC6C, BAG2, SERPINB13, SIK3, PLS1, BUD23,
AGL, CCT2, SF3A1, EPB41L3, HBG1, DDX24, U2SURP, MRPL24, NFKB1, EPB41L1, RAB10, MCM7, MYO1B, GRWD1, SYNJ2BP, KBTBD6, MTHFD1, NOB1, FLNC, MORF4L1, DNAJC11, RBM42, DBN1, RAB11B, CYFIP1,
BRWD1, CAMK2G, KHDRBS1, HDLBP, TRMT61A, PSMD1, PPM1A, EIF5A2, CHP1, MRPL16, SRP14, GTPBP4, PXN, MRPS22, G3BP1, RPTN, ATG4A, ATP1A3, ATAD3C, DENND3, IRGQ, VAV2, SMAD3, ATP5F1A, ACTN3,
TAGLN2, MRPL41, TRIM29, PPIL1, COX5A, NUP188, SQOR, CHD4, NCOR2, PPM1B, AHDC1, HNRNPL, LYPLA2, NME1, DDX20, FMR1, PPP3CB, IQGAP1, CRKL, GNAS, PBRM1, SEC61B, MRPS9, SDAD1, NRDC,
SLC25A5, ACTL6A, CHMP2A, XPO4, GAR1, RO60, PJA1, CHCHD3, MACF1, SDCBP, MRPS7, SV2A, TRIM21, CNOT7, DGKE, LENG8, DYNC1H1, SSBP1, ACTG1, DIS3, PHF5A, PSMD2, H1-0, NELFCD, LSM7,
KCNAB2, RIF1, RPS4Y2, RTCB, UBA7, TUBA1B, PGGT1B, NAXE, CLASRP, SAFB2, TNIK, TOB2, EIF3I, LSM12, RPL37, ESD, ATG16L1, ZNG1F, IFI16, ULK2, EEF2, RFC2, IRS4, GEMIN4, PCF11,
RPL12, UPF1, STMN1, ATAD1, TOMM40, SMG7, WDR36, RPL37A, SAMHD1, RAVER1, API5, NBR1, ZC3H11A, HSP90AA4P, XPO5, GSDME, GABARAPL2, BTAF1, CALCOCO2, DSP, HBG2, NCAPD3, CENPF, GNA12, DDRGK1,
UBE3C, ALYREF, GNL3, EIF2A, FKBP5, PSMA1, HRNR, SMARCB1, DAP3, LIMA1, EIF4EBP3, PHKA2, MYH10, RPN2, NDUFA5, LSM3, PRDX6, PRKCSH, PIK3R1, DDX6, SNRNP200, TPM3, AQR, KRT80, RAI14,
RAB7A, WDR11, DNAJC13, HSPA5, EGFR, TEFM, NPEPPS, SEC31B, UHRF1, SF1, SMURF2, RPL7, DNAJA1, MRPL23, YWHAZ, TBL2, RBM22, RPL26, DARS1, RPS8, YARS1, ZNF30, KRT76, IFIT2, FKBP10,
APEX1, LUC7L2, TNPO1, ATXN2L, CAND1, FAM120A, CCDC124, WDR77, CAPN2, ZNF787, SMARCC1, HSP90AB2P, LTV1, TMPO, KIFC1, ARHGEF11, SMAD4, NOC3L, DAZAP1, SLC25A3, MED14, MAD1L1, RECQL, POLR3A, RPL17,
PTPN6, LRRC8C, RBMXL2, FERMT2, CMAS, RPS6KA6, ITGB2, ATP5F1B, PTCD1, ANXA1, SERBP1, WDR5, NOC2L, MRPL15, LIG3, SCAP, SRPK1, RPL36, MTHFD1L, SMG1, MARK2, ENAH, C8orf33, LRP11, CS,
SHROOM3, MTA2, RUVBL2, CCT5, EFTUD2, CCNT1, CDC5L, LPCAT1, MRPL48, TPP1, CDCA4, DBR1, IGHG1, DDA1, KRT6B, CBX3, AFDN, NISCH, ARID1A, BSN, ADK, KRT77, YAE1, PABPC4, RPL23,
PATL1, WWP1, VAPA, STK4, CLTC, CSTA, KRT10, TMEM214, TOP2B, SRPRA, PYGB, EEF1G, IGF2BP1, PLCB3, DHX30, FUS, XPO6, CCT3, DAGLB, ACADM, DDOST, SERPINB3, PABPC3, CAMK1D, TUBAL3,
HBA2, PDCD10, XPO7, CAPZB, AFG3L2, IGHM, RCN1, SKA1, RNPS1, SUMO2, ZMYM4, SCYL2, CAP1, RBM39, GAPDH, DNAAF4, ENO1, ZYX, RCC1, SEPTIN9, VAT1, CUL5, CIRBP, DACT1, MRPS2,
RPS20, SETX, SART1, KRT1, LAD1, PEBP1, STOM, AGRN, SHOC2, MRPL2, RFC5, RPA2, ITGA4, CLNS1A, PFKM, FLCN, RAB3GAP2, DHX9, GTF3C4, LARP4B, IGF2R, NDUFS1, MRM1, PHGDH, MLF2,
SOS1, PUM2, YWHAG, LYAR, MPRIP, CKAP4, KRT3, CYP2C8, ALDH18A1, PRKAA1, ITPR3, POLR2B, LRRC40, TIA1, ZNF33B, IRAK1, ACTN4, NCAPH, SLC25A13, SFN, USP48, SMAD2, PSMC2, ST13, TOMM34,
PLEC, PSMD7, SLC37A4, H2AX, EXOSC9, CPT2, MYL6, EIF3E, MYCBP2, ARFGEF2, RBM19, H1-3, SLC25A10, SLC1A5, PSMB1, ABCF3, NCBP1, CAPN1, ERBIN, RPS27, PRR4, TMED1, HNRNPDL, TCOF1, UTP3,
GSK3A, SLC25A6, PUS7, CSTF2, CHCHD6, DHRS7, SFXN3, CDC16, RBM45, FGFBP1, SF3B4, HNRNPA1L2, MAT2A, PRKCA, MRPL47, SEC23B, PDLIM7, HYOU1, TAOK2, POLR1B, ARHGEF2, CSTF1, HEXA, DLST, SRPK2,
MRTO4, HNRNPUL2, GAK, MRE11, NUP88, DHX36, HBS1L, PRKD1, RPS24, H1-1, SCFD2, DHX29, CHI3L1, NAA10, QARS, LRCH1, UBL5, MLLT11, PA2G4, TARS1, ZNF326, HPRT1, KIF11, RFT1, TCP1,
NAP1L4, FUBP3, RPA1, CSNK2B, RC3H1, NUFIP1, PGAM4, UTP23, VPS35, TENM3, IARS1, MPG, PDXK, SUPT5H, STAT3, IKBKB, SRP9, LAMP1, PC, SEC63, ACTN2, GIGYF1, SF3B1, HCFC1, ATXN2,
TWF1, DNAJC9, FAM151B, SUN2, PPHLN1, RPL28, AKR7A2, MLKL, SRP68, SNRPD2, TMX1, PRKAB1, CPT1A, DYNC1I2, U2AF1, COPB2, NOMO1, ROCK2, CSNK2A2, F8, FKBP8, PARN, CDK12, POLR1G, MTFMT,
ATP5MK, CLPX, PYCR3, SKA2, TBK1, TRIM28, GANAB, NSRP1, RPL23A, PINX1, GID8, RACGAP1, GPATCH8, SPART, MARK4, MAGED2, CCT4, DHCR7, GULP1, RBM27, OGDHL, WDR18, YTHDF3, GNAT3, ELP4,
TARBP2, FOXK2, HNRNPR, IGKV1-5, HNRNPC, SKIC8, PCM1, PCSK7, RBM34, GPRC5A, XRCC5, SRSF5, RPS6KA3, CNOT12, DHRS7B, UFL1, NKTR, ARRB2, SLK, SCAMP3, RRP1B, COPRS, CPSF2, DOCK9, TOR1A,
RCOR1, DPY30, RNH1, OGT, HIP1R, MRPL37, CPM, PPL, ATP2A1, TGM3, BRIX1, DROSHA, RFC1, RC3H2, SERPINB4, ERP29, LGALS7B, ALDH3A2, ABHD12, EIF3H, NOP9, RBM26, RPS3, VRK1, ATG3,
FYCO1, CHD7, LYPLAL1, HSPD1, GART, CAPZA1, AP3B1, EXOSC3, OSBPL8, LBR, SMC2, STUB1, HNRNPLL, CSTF3, CARM1, ARHGAP17, C1orf35, RNF149, PDCD6IP, RPL19, DNAJA4, ATP1A1, RBBP6, ASF1B, CSF2,
COLGALT1, SNRPB, NSF, RPL7L1, DUT, ARPC3, TJP1, DHX57, TGS1, EIF2S2, LAS1L, TUBB2A, LGALS1, BCL7C, INTS13, S100A4, G6PD, IKBIP, AP2A2, SNUPN, ABLIM3, GFM1, SRRT, MTREX, PES1,
PAN2, PRMT1, YTHDC1, KIF2C, MOGS, HAUS1, FNIP1, DOCK1, HTATSF1, ARPC2, POTEE, FAU, LUZP2, MYO1F, TP53BP1, ATXN10, ECH1, MPHOSPH10, MAP2K3, ACP1, PNPLA6, SEC23A, PFKFB3, ACTR2, CNOT11,
VCP, SLC25A31, SEC22B, PFKL, HSDL2, DCAF12L2, HNRNPAB, H1-4, TUBA1A, RPL13A, PPP2R2D, BAG4, TUBB1, COPS3, ANXA4, GTF3C3, CCT7, MRPS23, IGSF8, TPI1, ACIN1, ARPC1A, NUFIP2, PARP1, CCDC85C,
DCTN2, WWOX, UPF2, ANXA7, ZC3HAV1, DBT, RFC3, RPS15A, SCYL1, YY1, DYNC1LI2, GSTK1, ACACA, RPS23, KCTD12, DAPK3, U2AF2, SVIL, PYCR2, CYB5B, DNM2, TMEM160, DLD, SGPL1, KPNA1,
RBM10, EEF1A2, EXOSC5, PPP6C, PGAM1, HSPA1B, DTYMK, KPNB1, AGO3, MAPRE1, RALY, HNRNPU, KRT8, BMS1, CHTF18, ZFR, CDK11A, SCRIB, VCAM1, RAB35, PRKAG2, ATAD3B, M6PR, ACOX1, RPS14,
PLAA, LYPLA1, TUFM, POLR2C, AGK, ARCN1, TNPO2, POLE, CSN2, PNO1, KIF21A, YARS2, PRKCZ, EMD, FLOT1, RIBC2, FCF1, RAB21, POLR3C, OLA1, HBB, RPS6KA1, STRBP, HUWE1, DPYSL2,
CBL, EIF3D, QPCTL, FNTA, RPL13AP3, PWP1, RPL36AL, CNOT1, H2AC7, PSD4, SSR1, LLGL1, TXNDC5, KIF5A, VARS1, TSLIG3B, CSNK1A1, USP9X, PHB2, APBB1IP, PYCR1, KRT17, COASY, BSG, ZFP91,
TFRC, BCKDHA, SRSF2, DGCR8, LARS1, EDC4, ZCCHC8, RPN1, CNOT6L, URB1, CHERP, POLR1C, H2BC13, SEH1L, PIK3R4, NOM1, CAPRIN1, RBM4B, SRSF7, SMG5, CDC23, TNRC6B, ATP2B2, DDR1, DHX15,
H2BC12L, NIPBL, BRI3BP, SRPX, CSDE1, ANK2, ACOT9, ERLIN1, ATP5ME, WAPL, CNDP2, EIF4H, NDC80, AGPAT5, DOCK2, PEG10, DDX5, KRT78, UTP14A, RPA3, H2BC3, CWF19L1, GPATCH4, PAK1, TARDBP,
CYRIB, ANLN, ARNT, SYNPO, PRDX4, PRPF38B, LRRFIP2, UQCRC1, YES1, DYRK1A, AGBL1, PUS1, PPP6R3, SF3A3, LANCL1, NBPF8, JUN, RACK1, SARS1, MYCBP, F7, SEC24B, BYSL, SEC31A, ATG7,
SLC2A1, PSMA7, DDX27, SRPK3, MRPL43, KRT5, POLR2I, RING1, PSMD9, FLNA, SCCPDH, CDK2AP1, PTRH2, RPS13, XRCC6, POLD2, NUDT1, ALB, SERPINH1, PCMT1, NTPCR, KNL1, AP1B1, GNB2, CUL4B,
PSMD11, NCOA5, SRSF8, MRPL38, YWHAB, LUZP1, MAIP1, PRPF4, LSM2, H2BC17, SNRPB2, HSPA12A, PCCB, SRSF1, DDB1, KRT85, GRB2, PRKDC, TRIP13, EIF3M, APOBEC3B, ETF1, COX6C, CPNE1, FLII,
NASP, EEFSEC, FARSB, ABCF1, STBD1, DDX54, INTS3, TPR, NDRG1, H2BC14, SNRPC, SMCHD1, MED4, DHCR24, KDM1A, RBM4, NOA1, MRPS18B, BCAR3, TSG101, STOML2, DCD, ARHGEF1, CSNK1D, NHP2,
PRPF3, VTA1, RASSF5, OXSR1, MRPS14, NHERF1, XPO1, NCCRP1, IPO7, PTPN11, PRKCI, MYL6B, TRIP12, C18orf32, PEF1, PARVB, HSD17B4, IMPDH2, THEM6, TCEAL1, FERMT3, PIGK, HMGB3, HNRNPA1, WBP4,
UBTF, HEATR3, SYMPK, PRPF19, TFAM, NOMO3, GSTM1, PDE4D, TRAP1, EPDR1, DMAP1, FBL, SACK1G, PPP1R12A, ARF3, SRM, H3-3A, POTEF, CARD9, PLOD1, TNK2, FANCD2, ACTA2, R3HCC1, RAE1,
EPS8L2, POLD3, SAR1B, DOK1, CCDC86, KRT9, CYRIA, TRIM11, CBR1, ATP5PD, HM13, DEK, TUBB6, RPF2, PPP2R1B, ACTBL2, NUP210, HSP90AA1, KRT33B, ACOT8, APC2, MAP3K7, HERC5, HSPA4, CBX6,
ESF1, SNU13, SLTM, GRK2, DIMT1, MRPS15, IDS, PLIN3, GFAP, USP7, CDKN2AIP, PRMT6, AHCY, HP1BP3, MAP4, TRIM41, RPS10P5, MYO15B, POLR2E, TUBB, HSPA1L, ACTR1A, CNBP, DOCK8, MCM5,
CFL1, MYO1C, MICU2, PRPH, YTHDC2, SPIN3, GLRX3, PYGL, TUBGCP3, EIF3A, SGK1, VDAC1, ATP1A2, MRPS5, EEF1E1, GEMIN5, NUF2, ARR3, HNRNPD, LEO1, KRT19, HSP90AB4P, NUDT16, COPA, NDUFA8,
XRN1, GFPT2, HNRNPA2B1, GARS1, BUB1B, ATP5MG, RPL26L1, RTRAF, MYH1, RPL10A, MEX3A, CYFIP2, GIGYF2, PNKD, RANGAP1, ELOB, UACA, IPO8, TOB1, MRPS16, HNRNPH2, MRPS27, SREK1, KIF5C, ESYT1,
AP2A1, MRPS34, RBM25, EPPK1, MYO3B, MTPN, FAM186B, CD59, HNRNPK, KYAT3, MAPKAPK2, MARS1, MYO18A, ONECUT1, PURB, BABAM1, KTN1, MRPL17, PRKAA2, PAN3, CLK2, RPS4X, TSN, GRSF1, NDUFAF4,
NKRF, RAMAC, S100A10, MYH9, NUP214, DDX39A, CKB, LRRC59, MRPL18, HSPB1, ABCE1, ATAD3A, PIP, HSP90AA2P, ALKBH5, KRT32, PKLR, CUL3, SRRM2, PTS, ARF4, ATP2A3, C19orf53, CBLB, CHCHD1,
RMDN1, MAMDC2, LGMN, PKN2, FTSJ3, RAB11FIP5, UCHL5, SDC3, TPM4, NQO1, KLC1, PSMC4, CRYBG1, MOV10, MRPL49, RAB39A, CDK5, PLS3, GMFB, RALYL, CHTOP, PPP1R10, EEF1B2, EBNA1BP2, RAP1B,
SH3KBP1, CAPNS1, CAPG, PPP1CB, AHSA1, CAD, SLC25A11, MGME1, PGK1, SDHB, LRRC15, GMDS, IFIT3, SLC4A5, HNRNPH1, IRS1, KRT6A, DDX19A, RPSA, KRT31, STK38, GALK1, H2BC21, HNRNPF, CARS1,
OTUB1, NDUFA13, YBX1, LARP7, HCFC2, MPO, KRT73, DNAJB1, MCM4, TTN, AIFM1, RRS1, HNRNPUL1, VDAC2, ETV6, DDX19B, VASP, MRPL9, RAP2C, SEPTIN7, OPA1, NELFE, TERT, DSG1, GPC4,
NONO, TRMT112, ATP2B4, CTPS1, APRT, C1QBP, PAIP2, RAC2, XRN2, WASHC5, EIF3CL, ATP1B3, H2AC20, H2AC21, PSMD14, PSMD4, EIF4G3, MRPS35, H2AC25, MRPL11, ARPC5, NDUFAF3, EIF5AL1, SIRT7, SAG,
RAD50, GSTM3, HLTF, ILK, VPS13D, HELLS, EIF3K, EIF2AK2, CORO1B, PRKAG1, FBXO22, RCBTB1, NEFH, FKBP1A, PDIA3, DIDO1, PPID, STAG1, RBM28, AUH, EIF6, NBN, PELP1, PAK1IP1, LMO7,
KRT6C, PLK1, COL8A1, BLM, PPP2R2B, DDX21, PAXIP1, LRWD1, RPS6KA4, CAMKK2, STXBP2, SERTAD4, PSMC5, DECR1, EXOC2, NR2F6, MSH2, PRRC2C, ESR1, EIF4G2, PSMB4, CIZ1, THRAP3, H2BC9, ATL3,
CFL2, LARP1, CLIC1, UBAP2L, EXOSC6, WDR1, CNOT2, OPLAH, CYP4Z2P, NFKB2, PHC2, EXOC3, TUBG1, FXR1, POLR2A, ENO2, MYO1A, SOD2, FAR1, CLINT1, POLDIP3, NACA, FAM162A, KIF5B, ACTC1,
COPG2, DUS3L, PSMA2, ZC3HAV1L, LYZ, EIF5B, USP10, DDX1, GNL2, HIP1, RANBP1, RPS2, PMVK, SRI, HSPH1, CDC73, SON, LSM6, SSB, KRT7, AZGP1, CPS1, DCUN1D1, KRT13, AIRE,
FIP1L1, DNAJC10, TRIM45, CLPB, POTEKP, ALDOC, ERH, HSD17B10, SFXN1, GSPT1, IQSEC1, BAG3, PPP2CB, TUBA1C, KIF4A, UBE2L3, SLC7A5, YWHAH, RAB14, NUDC, ATP5F1D, BEND5, GTF2I, EEF1A1, MCCC2,
PPIB, CHUK, PFN1, TNRC6A, ALDOA, PDPK1, HIBCH, RBM3, LSM4, PDCD6, MACROH2A1, MAGOH, NUAK1, SF3B2, IFIT1, DNAJC7, DNAJA2, SDHA, CLU, H2AC12, PLCD3, BRD8, DGKZ, GOT2, H3C15,
FLG2, MIF, CTNND1, PSPC1, SEC24A, GFPT1, RPL18A, RPS19BP1, TIMM44, TFG, HMGB2, POGZ, H2AC14, SRSF9, DSC1, TUBGCP2, SNRPG, EIF2AK4, PGAM5, DDX18, H2BC7, SMARCE1, RPL27A, RPL21, SMARCD1,
RPL22, NAA15, GABARAPL1, CEP135, TIAL1, BCLAF1, SRSF3, PDIA6, EEA1, RPL8, SMAD6, DDX46, PPP2CA, TAB1, METTL13, TP53, APEH, DNMT1, RPLP1, SNX3, PRPF39, RRP9, SOX15, CTSD, NCAPG,
SET, PIK3C2A, CDSN, CTSH, MBD3, ALDH9A1, PSMC6, CHD8, UBC, H2BC11, SND1, SRSF4, KPNA6, HEATR1, STK10, WWP2, CHCHD2P9, POLR2D, PSMD12, FBXO6, DDX47, BZW2, NXF1, CACYBP, PAICS,
GNPDA1, SLC27A2, ARF5, AIMP1, PGRMC2, TBKBP1, PAFAH1B3, TMEM109, COX17, KMT2D, PSMC1, CDK9, RAC1, RPS28, L1RE1, ATM, RPL10L, S100A16, RAN, FANCI, GNB3, EMG1, RBM8A, SLC25A24, PPP4C,
RPLP0, CAVIN1, NACC1, CTTN, RCN2, TMED7, FXR2, TXN, COPE, MACROD1, ATP2B1, MAP7D1, BTF3, MRPS17, MAP3K14, GNB1, GNA13, NIPSNAP2, SIN3A, QPCT, HIRA, DTD1, RPS6KA2, WDR33, FHOD1,
PPP1CC, LIMS1, NIPSNAP1, AK2, EIF3C, CDK2, SLC25A22, IDH2, HSPA4L, DCAF1, PI4KA, INPPL1, BZW1, SMARCA4, UBR5, THOC1, DNAH2, PPP1CA, YBEY, SPIN1, NME2, NOC4L, COXFA4, PKN1, TOMM70,
XRCC1, SMG6, CPSF6, ATP1A4, CDK4, PDHA1, UBA1, HSPBP1, PRMT5, NFX1, MSN, RPL5, SRP72, KRT35, WIZ, HAT1, STAT5B, TFB2M, SHMT2, CNOT3, NEDD4, WDR45B, FASN, PSIP1, SMARCAL1,
EPHX1, ELOC, CEP250, ATIC, ADAMTSL4, EPRS1, PPP3CA, RPS6, RPL24, C11orf68, ALDH7A1, PPT1, ME2, SMARCC2, CFAP410, C3, HMGA1, HSPE1, YBX3, POLRMT, SGO2, ASCC2, EXOC7, MAP1A, ERGIC3,
MTAP, RTL9, PKM, BUB1, MRPL44, NUCLEOLIN, ENY2, TRUB1, EIF4A2, MRPL40, ATG4B, MRPS12, AKAP1, PSMD3, PRPF8, NUMA1, TOP2A, ARPC4, COIL, KARS1, EPS15, SNRPF, MVP, CPSF7, PDIA4,
CAMK2D, RAB15, GP1BB, AGO1, PTPN23, CCNB1, PAK4, CLK3, PTGES2, RPL35, LSM1, HK2, SNRNP70, DRG1, BASP1, DEPDC7, FKBP4, RRBP1, SQSTM1, NOP2, DYNLL1, VAV3, BUB3, TMEM33, DAD1,
CORO1C, PCCA, H2AZ2, UNC45A, SMU1, KIF27, KIDINS220, ULK3, SACM1L, GNAL, ANP32A, COPS6, EPB41, BOLA2, EXOSC4, CHLSN, UBA52, MEPCE, ACTR3, TMEM205, LONP1, PFKP, C1orf116, BUD31, RTCA,
NIP7, SRSF6, SNRPE, TEX10, H2BC15, GPI, MIDEAS, AMPD1, SLC25A12, SRSF10, CAT, RPL31, MRPL27, DOK7, EXOSC1, RPL6, ANXA6, STIP1, H2BC26, FYTTD1, TIMM50, VAMP8, ARPC5L, GTPBP10, POLR2H,
H2AJ, COPG1, RPS29, SKIC3, BRCA1, SMN2, ANAPC5, NOP14, GNB1L, IDH1, CALML5, FEN1, UBL4A, DICER1, TSR2, PCNA, ATRX, KRT24, HLA-B, WDR26, P4HB, CNOT4, HDAC5, VSIG8, POF1B,
SUGP2, ORC2, PTK2B, POP1, ARL8A, MATR3, NIBAN1, ERCC6L2, HEBP2, YTHDF2, MELK, RBM15, TRUB2, NELFB, RPL32, LAMB2, CORO7, UBE2C, S100A11, RPS12, HNRNPA0, CNOT6, PSME3, WDR6, RDX,
MAP2K7, DIAPH1, SUPT4H1, DLAT, TICAM2, TOE1, NDUFS3, BAZ1A, SNRNP27, DDX50, ATP4A, SART3, ABCD3, CUL4A, HDAC2, AGO4, DNM1L, MRPL20, INPP4B, NUP93, AP3B2, RBBP5, NOP56, CTSA, ILF2,
TRIM25, DIAPH3, GRPEL1, GRK3, TRMT2A, PABPN1, SUB1, CHD1L, CHAF1A, PKP2, IGF2BP2, HARS2, SCML2, ECPAS, GTF3C5, PSMA6, STRAP, TBL1XR1, LDHB, MDN1, MAGT1, RRP12, ZFYVE9, SIK2, TIMM23,
CMYA5, MYH14, DGAT2L7P, EPB41L5, BCL2L2-PABPN1, TANK, TBC1D2B, ATP5MF, LMAN2, TOX4, H4C6, KEAP1, MAP2K2, HDHD5, TUBB3, H2AC19, CDC37, TMED9, HADHA, TUBA8, KRT71, SLC3A2, PAK5, RPS25, LIN7A,
TAF12, CYCS, CYB5R3, BPTF, IST1, DSG4, ARHGAP1, EIF3G, NACA4P, PSMB2, SGTA, FER, MRPS11, TMC1, ARAP1, PSMD13, PUM1, SACK1H, NEK9, PKP1, SPATS2L, MYL12A, MEX3D, TKT, HSPA8,
SMC1A, MSH6, DOCK7, YME1L1, TNS2, PTBP1, TXNDC12, EPN1, TRA2A, IQGAP2, DLX4, SNW1, DNAJB11, NOP16, SLC25A18, UBAP2, TMED2, HSP90AB1, MKI67, NR2C2, EIF4E, PCID2, RPS26, NOLC1, ANXA5,
ARHGAP4, ZFP36, JUP, VCL, GATAD2A, APBB1, NCOR1, ATP6V1B2, PDHB, PHB1, SRSF11, HNRNPH3, KRT18, UBE2O, EHHADH, RSL1D1, NAPA, CTPS2, JAK1, ZC3H15, SLC16A1, HPSE, PIK3R3, RPL10, MEX3C,
DECR2, SRP54, HNF4A, H1-5, SLC1A3, VTN, PIK3R2, HARS1, TTC9C, ACAT1, NDUFA2, SNRNP40, SEC61A1, SETD2, MRPS18C, TOR1B, ABLIM1, P3H1, ARHGEF7, KHSRP, STK3, SPINDOC, CCAR1, GNAI2, PPIA,
WDR43, PPIH, H1-6, DKC1, SYK, TLN1, LDLRAP1, KRR1, CSNK1A1L, PRKRA, SLC25A4, RAB5C, LARP4, ZNHIT6, H2AC6, AUP1, NHERF2, LACTB, NSDHL, BLVRB, RPS11, DCTN1, SMARCA2, RPL35A, TCERG1,
CLTB, RASSF1, POLR1A, XAB2, STON2, DNM3, SDF4, CLTA, ARHGEF12, ADNP, RPL27, EIF5A, AAMP, AURKB, LDHA, PGAM2, UCK2, SSR4, XPOT, KRT4, CKAP5, STK33, NFIC, HSPA7, ZNFX1,
GM2A, VPS45, PUF60, ARHGEF6, RPL18, PNP, YWHAE, HMGB1, PRH2, RPL4, PRKAR2A, RPS19, DYNC1I1, EXOC5, CBR3, ACTG2, PPIG, ESYT2, ASF1A, ICAM1, H2AC4, KRT27, UBA5, ABCD1, G3BP2,
RNF2, OAT, SRPRB, PSMC3, SLIRP, CDK3, PUM3, AURKA, DDX42, TUT4, RARS2, CHD6, THBS1, TNPO3, USP11, RPL11, FASTKD2, RRP1, AFG2B, NOP10, LMNA, ACACB, IKBKE, ATR, PIM1,
EIF2S1, H2BC12, RAB1A, SHC1, CBS, ACAA1, POFUT2

Link: http://www.ncbi.nlm.nih.gov/gene/26986
